Organism: Mus musculus
Source: Alliance of Genome Resources disease annotations
Evidence codes: IEA electronic annotation

Associated genes (1):
- Aebp1 (AE binding protein 1): implicated via orthology, IEA based on AEBP1 (Hsa)

Disease: Ehlers-Danlos syndrome classic-like 2
An Ehlers-Danlos syndrome that has material basis in homozygous or compound heterozygous mutation in the AEBP1 gene on chromosome 7p13 and that is characterized by severe joint and skin laxity, osteoporosis involving the hips and spine, osteoarthritis, soft redundant skin that can be acrogeria-like, delayed wound healing with abnormal atrophic scarring, and shoulder, hip, knee, and ankle dislocations.
Identifier: DOID:0080732
Synonyms: AEBP1-related condition; AEBP1-related disorders; EDSCLL2
Parent terms: is a autosomal recessive disease; is a Ehlers-Danlos syndrome
